Antiphospholipid antibody positivity
Homo sapiens, Human Phenotype Ontology gene annotations

The presence of circulating autoantibodies to phospholipids.

Identifier: HP:0003613
Synonyms: Antiphospholipid antibodies; Antiphospholipid antibody; Phospholipid antibody positivity
Parent terms: is a Autoimmune antibody positivity
Child terms with annotated genes: Anticardiolipin IgG antibody positivity (4)

Genes with this phenotype in their diseases (14):
- SAT1 (spermidine/spermine N1-acetyltransferase 1): Pediatric systemic lupus erythematosus (ORPHA:93552, frequent)
- STING1 (stimulator of interferon response cGAMP interactor 1): STING-associated vasculopathy with onset in infancy (OMIM:615934, 5/6)
- DNASE1 (deoxyribonuclease 1): systemic lupus erythematosus (OMIM:152700)
- FCGR2A (Fc gamma receptor IIa): systemic lupus erythematosus (OMIM:152700)
- IRAK1 (interleukin 1 receptor associated kinase 1): Pediatric systemic lupus erythematosus (ORPHA:93552, frequent)
- FASLG (Fas ligand): Autoimmune lymphoproliferative syndrome (ORPHA:3261, occasional); autoimmune lymphoproliferative syndrome type 1 (OMIM:601859)
- SPP1 (secreted phosphoprotein 1): Pediatric systemic lupus erythematosus (ORPHA:93552, frequent)
- STAT4 (signal transducer and activator of transcription 4): Pediatric systemic lupus erythematosus (ORPHA:93552, frequent)
- STAT1 (signal transducer and activator of transcription 1): STAT1-related autoimmune enteropathy and endocrinopathy-susceptibility to chronic infections syndrome (ORPHA:391487, occasional)
- TREX1 (three prime repair exonuclease 1): Aicardi-Goutieres syndrome 1 (OMIM:225750, 1/79); systemic lupus erythematosus (OMIM:152700)
- FAS (Fas cell surface death receptor): Autoimmune lymphoproliferative syndrome (ORPHA:3261, occasional); autoimmune lymphoproliferative syndrome type 1 (OMIM:601859)
- FCGR2B (Fc gamma receptor IIb): systemic lupus erythematosus (OMIM:152700)
- CASP10 (caspase 10): Autoimmune lymphoproliferative syndrome (ORPHA:3261, occasional); autoimmune lymphoproliferative syndrome type 2A (OMIM:603909)
- ADA2 (adenosine deaminase 2): Sneddon syndrome (OMIM:182410); Sneddon syndrome (ORPHA:820, occasional)

Genes in whose patients this phenotype was looked for and not seen (1):
- NOTCH3 (notch receptor 3): autosomal recessive cerebral arteriopathy with subcortical infarcts and leukoencephalopathy 1 (OMIM:621295, 0/1)

Further genes annotated to more specific terms (4):
- DEF6 (DEF6 guanine nucleotide exchange factor)
- PLD4 (phospholipase D family member 4)
- PRKCD (protein kinase C delta)
- TRAF3 (TNF receptor associated factor 3)
